Organism: Homo sapiens
Source: miEAA, miRTarBase mature

microRNAs (26):
hsa-miR-1270, hsa-miR-133a-5p, hsa-miR-138-5p, hsa-miR-185-5p, hsa-miR-2681-5p, hsa-miR-299-5p, hsa-miR-29b-1-5p, hsa-miR-30a-5p, hsa-miR-3692-5p, hsa-miR-4263, hsa-miR-4306, hsa-miR-4531, hsa-miR-4644, hsa-miR-5003-3p, hsa-miR-5192, hsa-miR-544a, hsa-miR-576-5p, hsa-miR-6071, hsa-miR-6131, hsa-miR-620, hsa-miR-627-3p, hsa-miR-6738-3p, hsa-miR-6828-3p, hsa-miR-6835-3p, hsa-miR-7849-3p,
hsa-miR-93-3p

microRNA set: NEUROD1
